GO term: actomyosin contractile ring assembly actin filament organization
Species: Canis lupus familiaris
Database: Gene Ontology annotations
Description: An actin filament organization process that contributes to actomyosin contractile ring assembly during cytokinesis.
Identifier: GO:2000689
Synonyms: actin filament organisation of contractile ring assembly; actin filament organisation of cytokinesis, actomyosin contractile ring assembly; actin filament organization involved in cytokinetic actomyosin contractile ring assembly; actin filament organization of contractile ring assembly; actin filament organization of cytokinesis, actomyosin contractile ring assembly
Parent terms: is a actin filament organization; is a cell cycle process; part of actomyosin contractile ring assembly
Child terms with annotated genes: mitotic actomyosin contractile ring assembly actin filament organization (3)
Aspect: biological process
Evidence codes: IEA electronic annotation

Genes annotated directly (1):
- PLEC (plectin): involved in, IEA

Further genes annotated to more specific terms (3):
- IQGAP1 (IQ motif containing GTPase activating protein 1)
- IQGAP2 (IQ motif containing GTPase activating protein 2)
- IQGAP3 (IQ motif containing GTPase activating protein 3)
